# dihydrofolate reductase activity

Organism: Danio rerio
Source: Gene Ontology annotations
Aspect: molecular function
Evidence codes: IBA biological aspect of ancestor; IEA electronic annotation

Catalysis of the reaction: 5,6,7,8-tetrahydrofolate + NADP+ = 7,8-dihydrofolate + NADPH + H+.

Genes annotated directly (1):
- zgc:153031 (zgc:153031): enables, IEA; IBA

Identifier: GO:0004146
Synonyms: dihydrofolate reduction
Parent terms: is a oxidoreductase activity, acting on the CH-NH group of donors, NAD or NADP as acceptor
